spondyloepimetaphyseal dysplasia
Drosophila melanogaster, Alliance of Genome Resources disease annotations

An osteochondrodysplasia that results in abnormalities of bone growth located in vertebral column, located in epiphysis, located in metaphysis.

Identifier: DOID:0080027
Synonyms: SPONDYLO-EPI-(META)-PHYSEAL DYSPLASIA
Parent terms: is a spinal disease; is a osteochondrodysplasia
Child terms with annotated genes: spondyloepimetaphyseal dysplasia, Pakistani type (1); spondyloepimetaphyseal dysplasia, Li-Shao-Li type (1); Schimke immuno-osseous dysplasia (1); hyposulfatemia with skeletal dysplasia (3); spondyloepimetaphyseal dysplasia with tracheal stenosis and ectodermal dysplasia (1); spondyloepimetaphyseal dysplasia, Genevieve-type (1); anauxetic dysplasia (1); Dyggve-Melchior-Clausen disease (3); metatropic dysplasia (2); spondylometaepiphyseal dysplasia, short limb-hand type (2); spondyloepimetaphyseal dysplasia with joint laxity (2); spondyloepimetaphyseal dysplasia, Sponastrime type (1)
Evidence codes: IEA electronic annotation

Associated genes (5):
- Ddrgk1 (DDRGK domain containing 1): implicated via orthology, IEA based on DDRGK1 (Hsa)
- Pisd (Phosphatidylserine decarboxylase): implicated via orthology, IEA based on PISD (Hsa)
- RpL13 (Ribosomal protein L13): implicated via orthology, IEA based on RPL13 (Hsa), rpl13 (Dre)
- Sik3 (Salt-inducible kinase 3): implicated via orthology, IEA based on SIK3 (Hsa)
- Ufsp2 (UFM1 specific peptidase 2): implicated via orthology, IEA based on UFSP2 (Hsa)

Further genes annotated to more specific terms (19):
beta3GalTII Ccn CG14613 CG33934 CG7457 CG8230 Ddr iav Indy Indy-2 Marcal1 nan NANS Papss Pop1 Rab10 Rab8 Sec15 smal
